WAY-338136
Homo sapiens, Probes & Drugs

Targets (5):
- ALDH1A1 (aldehyde dehydrogenase 1 family member A1): biochemical pActivity 4.4
- CYP1A2 (cytochrome P450 family 1 subfamily A member 2): biochemical pActivity 4.8
- CYP2C19 (cytochrome P450 family 2 subfamily C member 19): biochemical pActivity 4.7
- KMT2A (lysine methyltransferase 2A): biochemical pActivity 5.5
- MEN1 (menin 1): biochemical pActivity 5.5
